microRNA set: GO0004022 alcohol dehydrogenase nad activity
Species: Homo sapiens
Database: miEAA, miRWalk GO mature

microRNAs (4):
hsa-miR-155-5p, hsa-miR-106b-5p, hsa-miR-335-5p, hsa-miR-132-3p
